Organism: Mus musculus
Source: Gene Ontology annotations (part 1 of 4)
Aspect: cellular component
Evidence codes: IBA biological aspect of ancestor; IDA direct assay; IEA electronic annotation; IEP expression pattern; IGI genetic interaction; IMP mutant phenotype; IPI physical interaction; ISA sequence alignment; ISO sequence orthology; ISS sequence or structural similarity; NAS non-traceable author statement; TAS traceable author statement

Genes annotated directly (810):
- 4930550C14Rik: located in, IDA PMID:30059978; IEA
- Abca12: located in, IDA (part of epithelial cell of lung) PMID:18632686
- Abhd5: located in, IDA PMID:18606822; TAS; IEA; ISO
- Abi2: located in, ISO; ISO PMID:17101133
- Abl1: located in, TAS; ISO; IEA; ISA PMID:17101133
- Abr: located in, IDA (part of macrophage; part of bone marrow) PMID:17116687
- Acaca: is active in, IDA PMID:16717184; IGI with Acacb PMID:17210641; IDA PMID:20457939 | located in, IDA PMID:20952656; IEA; ISO
- Acat2: is active in, ISO PMID:4156910 | located in, IEA
- Acly: is active in, IDA PMID:34491895; IBA; ISO | located in, ISS; IEA; ISO
- Acmsd (amino carboxymuconate semialdehyde decarboxylase): is active in, IBA; ISO PMID:15522828 | located in, ISS; IEA; ISO
- Aco1: is active in, IDA PMID:15604406; IBA | located in, IDA (part of liver) PMID:14726953; IDA (part of metanephros) PMID:14726953; IDA (part of brown fat) PMID:14726953; IDA PMID:16144863; 2 more
- Acot12: is active in, IBA | located in, TAS PMID:12545200; IEA; ISO
- Acot3: located in, IDA PMID:15007068; ISO
- Acot5: located in, IDA PMID:15007068; ISO
- Acot7: is active in, IBA | located in, IDA PMID:11834298; IEA; ISO
- Acp1: located in, IDA PMID:26213100
- Acsbg2: located in, IDA (part of Sertoli cell) PMID:16371355; IEA; ISO
- Acss2: is active in, IDA PMID:11150295 | located in, IDA PMID:28552616; IEA; ISO
- Actb: located in, IDA (part of thymocyte) PMID:11931770; IDA (part of fibroblast) PMID:15271982; TAS
- Ada: is active in, IDA PMID:16742956; IBA | located in, ISO
- Adh1: is active in, IDA PMID:2474823; IBA | located in, ISO
- Adk: is active in, IDA PMID:819300; IBA; IEA; ISO | located in, IDA (part of enucleate erythrocyte) PMID:6407470; IDA (part of enucleate erythrocyte) PMID:7918681; IEA; ISO
- Ado: located in, IDA PMID:37630723; IEA
- Afmid: is active in, IDA PMID:15866519 | located in, TAS; IEA
- Agap1: located in, ISO PMID:12640130
- Agbl2: located in, IDA PMID:17244818; TAS; IEA
- Agbl4: located in, IDA PMID:17244818; TAS; IEA
- Agbl5: located in, IDA PMID:17244818; TAS; IEA
- Agl: is active in, IDA PMID:24613482; IMP PMID:24613482 | located in, IEA; ISO
- Ago1: located in, IDA PMID:22053081; ISO
- Ago2: located in, IDA PMID:22053081; TAS; ISO
- Agtpbp1: located in, IDA PMID:17244818; TAS; IEA
- Ahcy: is active in, IDA PMID:41740191; IBA | located in, IDA (part of liver) PMID:8419320; ISO
- Ahcyl1: is active in, IBA | located in, IDA PMID:19220705; IEA
- Ahcyl2: is active in, IBA | located in, IDA PMID:19220705
- Ahnak: located in, IDA (part of myotube) PMID:21940993; IEA; ISO
- Ahr: located in, IDA PMID:17569696; ISO
- Aifm1: located in, TAS PMID:10913597; IDA PMID:18056262; IDA PMID:19139267; IEA
- Aip: located in, IDA PMID:17329248; IDA PMID:9083006; IEA; ISO
- Ajuba: located in, IDA PMID:10330178; ISO
- Akain1: located in, IDA PMID:25653177
- Akap5: located in, NAS PMID:22343722
- Akr1a1: is active in, IDA PMID:15769935; IDA PMID:38160; IBA | located in, IDA (part of hepatocyte; part of metanephros) PMID:15769935; IDA (part of liver) PMID:15769935; IDA (part of metanephros) PMID:15769935; IDA (part of intestine) PMID:15769935; 2 more
- Akr1b1: is active in, IDA PMID:29238976; IBA | located in, TAS; IEA; ISO
- Akr1b7: is active in, IDA PMID:10551851; IBA | located in, IEA; ISO
- Akr1c14: is active in, ISO PMID:10803568 | located in, ISO
- Akr1c6: is active in, IDA PMID:7737980; IBA | located in, ISO
- Akt1 (Akt serine/threonine kinase 1): is active in, ISO | located in, IDA PMID:28930673; TAS; ISO; IEA
- Akt1s1: located in, IDA PMID:14973226; IEA; ISO
- Alad: is active in, IDA PMID:4981581; IBA | located in, IEA
- Aldh1b1: is active in, IDA PMID:26086111; IDA PMID:28026023 | located in, ISO
- Aldh1l1: is active in, IDA PMID:31624291; IDA PMID:7972060 | located in, ISS; IEA; ISO
- Aldh3a1: is active in, ISO | located in, IDA PMID:25286108; ISS; ISO; IEA
- Aldh3b1: located in, IDA (part of liver) PMID:20699116; IDA (part of metanephros) PMID:20699116
- Aldh9a1: is active in, IBA; ISO PMID:10702312 | located in, IDA PMID:10702312; IEA
- Aldoa: is active in, IDA PMID:26080680; IBA
- Aldob: is active in, IDA PMID:32733884; IBA | located in, IEA; ISO
- Alox12: is active in, IDA PMID:22467300; IDA PMID:7868854; IBA | located in, IEA; ISO
- Alox15: is active in, IDA PMID:8188678; IBA | located in, IDA PMID:11278875; IEA; ISO
- Alox5: is active in, IDA PMID:7629107; ISO PMID:3132879 | located in, ISS; IEA; ISO
- Als2: located in, ISO; ISS; IEA
- Ambra1: located in, IDA (part of neuron; part of midbrain; part of striatum neuron; part of dopaminergic neuron) PMID:21753002; IEA; ISO
- Amd1: is active in, IDA PMID:16153183; IBA
- Ankrd2: located in, IDA PMID:21737686; IEA; ISO
- Ankrd33: located in, IDA (part of retinal cell; part of retina) PMID:20026326; IEA
- Anxa2: located in, IDA PMID:16731532; TAS; ISO
- Anxa7: located in, IDA (part of astrocyte; part of brain) PMID:15819996; IDA (part of neurecto-epithelial cell; part of neural tube) PMID:15819996; IDA (part of cerebral cortex ventricular layer) PMID:15819996
- Aox1: is active in, IDA PMID:10377246 | located in, IDA PMID:10377246; ISS; ISO
- Aox3: located in, IDA PMID:11562361; ISS
- Apaf1: located in, IDA (part of fibroblast) PMID:15271982; TAS PMID:9753320; TAS; IEA; 1 more
- Apbb1ip: is active in, IBA | located in, IDA PMID:17403904; IEA; ISO
- Aplf: is active in, IDA PMID:33277378 | located in, IEA
- Aprt: is active in, IDA PMID:718989 | located in, IEA; ISO
- Arf1: located in, IDA PMID:14728599
- Arhgap10: is active in, IBA | located in, IMP PMID:15471851; TAS; ISS; IEA; 1 more
- Arhgef7: located in, IDA PMID:21828338
- Arl6: located in, IDA (part of testis) PMID:22139371; ISO
- Arl6ip1: located in, IDA PMID:10508919
- Armcx3: located in, IDA (part of hippocampal neuron) PMID:22569362
- Arrb1: is active in, IBA | located in, IDA PMID:19915011; TAS
- As3mt: is active in, IBA | located in, ISO; ISS; IEA
- Asap1: located in, TAS | is active in, IDA PMID:9819391
- Asns: is active in, IDA PMID:37550596; IBA | located in, TAS; IEA; ISO
- Aspa: is active in, IDA PMID:12706335; IDA PMID:17254025; IBA | located in, IDA PMID:22284616; IEA; ISO
- Aspscr1: located in, IDA PMID:14562105
- Atg13: is active in, IBA | located in, IDA PMID:19258318; IEA; ISO
- Atg16l2: located in, IDA PMID:22082872; IEA
- Atox1: is active in, IBA | located in, TAS; IEA
- Atp6v1a: located in, IDA PMID:16177003; IEA; ISO
- Atp6v1b1: located in, IDA (part of renal intercalated cell) PMID:17898041
- Atp6v1b2: located in, IDA PMID:16177003; IDA (part of renal intercalated cell) PMID:17898041
- Atp6v1e1 (ATPase, H+ transporting, lysosomal V1 subunit E1): located in, IDA PMID:16177003
- Atp6v1g1 (ATPase, H+ transporting, lysosomal V1 subunit G1): located in, IDA PMID:16177003
- Atp6v1g3: located in, IDA PMID:17360703; ISO; IEA
- Baat: located in, IDA PMID:12810727; IEA; ISO
- Bad: located in, IDA (part of neuron; part of sympathetic nervous system) PMID:11980919; IDA PMID:12142566; TAS; ISO; 2 more
- Bag1: is active in, IBA | located in, IDA PMID:11965493; ISO
- Bag3: is active in, IBA | located in, IEA; ISO; ISO PMID:10597216
- Bag5: is active in, IBA | located in, ISS (part of cerebral cortex neuron); IEA; ISO
- Bag6: located in, IDA PMID:18056262; NAS PMID:25535373; ISS; IEA; 1 more
- Bak1: located in, IDA (part of fibroblast) PMID:12847083; IEA
- Bax: located in, IDA (part of hepatocyte; part of liver) PMID:11369777; IDA PMID:11864976; IDA (part of neuron; part of sympathetic nervous system) PMID:11980919; IDA (part of fibroblast) PMID:12847083; 8 more
- Bbox1: is active in, IDA PMID:15535801; IBA; ISO; IEA
- Bcas1: located in, ISO PMID:14567997
- Bcat1: is active in, IDA PMID:14755340 | located in, IDA PMID:14755340
- Bcl10: is active in, IBA | located in, IDA PMID:16831874; TAS; ISS; IEA; 1 more
- Bcl2 (B cell leukemia/lymphoma 2): located in, IDA PMID:12050152; IDA PMID:14551195; IDA (part of brain) PMID:8030757; IDA (part of brain venous system) PMID:8030757; 1 more
- Bcl2l1: located in, IDA (part of neuron; part of sympathetic nervous system) PMID:11980919; IEA; ISO
- Bcl2l15: is active in, IBA | located in, IDA PMID:17412810
- Bcl2l2: located in, IDA (part of neuron; part of sympathetic nervous system) PMID:11980919; ISO
- Bco1: located in, ISS; IEA
- Bcr: located in, IDA (part of macrophage; part of bone marrow) PMID:17116687
- Bet1: located in, ISO PMID:15728249
- Bex3: is active in, IBA | located in, IDA PMID:10764727; IEA; ISO
- Bid: is active in, IBA | located in, IDA (part of hepatocyte; part of liver) PMID:11369777; IDA (part of neuron; part of sympathetic nervous system) PMID:11980919; IDA PMID:8918887; ISO; 1 more
- Bloc1s1: located in, IDA (part of liver) PMID:15102850; IDA PMID:22309213; IEA; ISO
- Bloc1s2: located in, IDA (part of liver) PMID:15102850
- Bloc1s3: located in, IDA (part of liver) PMID:15102850
- Bloc1s6: is active in, IDA PMID:19010779
- Blvra: is active in, IDA PMID:2793182; ISS; IEA; ISO | located in, IEA; ISO
- Btbd3: is active in, IBA | located in, IDA PMID:24179155; IEA
- C2cd4c: is active in, IDA PMID:27349930
- Ca13: located in, IDA PMID:14600151; IEA
- Ca2: located in, IDA PMID:15385584; IDA (part of neuron) PMID:23881097; IDA (part of ameloblast) PMID:24789143
- Ca3: is active in, IBA; IEA; ISO | located in, IDA (part of ameloblast) PMID:24789143; ISO; IEA
- Ca6: located in, IDA (part of ameloblast) PMID:24789143
- Ca7: located in, IDA (part of neuron) PMID:23881097
- Calb1: is active in, IBA | located in, IDA PMID:15579147
- Camk2b: located in, IDA (part of egg cell) PMID:9882483
- Capn1: located in, IDA (part of mammary gland) PMID:22555453; ISS; IEA; ISO
- Capn2: is active in, ISO | located in, IDA (part of mammary gland) PMID:22555453; ISS; IEA; ISO
- Capn3: located in, IDA (part of muscle tissue) PMID:18676612
- Carhsp1 (calcium regulated heat stable protein 1): located in, IDA PMID:21078874
- Carm1: located in, IDA PMID:19843527; ISO
- Cask: located in, IDA PMID:12202822; TAS
- Casp1: is active in, IDA (part of intestinal epithelial cell) PMID:35705808; ISO | located in, TAS; ISO
- Casp3: is active in, ISO | located in, TAS; IEA; ISO
- Casp4: is active in, IDA PMID:16670335; IBA; ISO | located in, IEA; ISO
- Casp7: is active in, ISS; ISO | located in, IEA; ISO
- Casp8 (caspase 8): is active in, ISO | located in, ISO; IEA
- Casp9: is active in, IBA; ISO | located in, IDA (part of fibroblast) PMID:15271982; TAS; IEA; ISO
- Cbs: is active in, ISO PMID:6456763
- Cc2d1a (coiled-coil and C2 domain containing 1A): located in, IDA PMID:26720614; ISO
- Cc2d1b (coiled-coil and C2 domain containing 1B): located in, IDA PMID:26720614
- Ccdc39: located in, IDA PMID:29317443
- Ccs: is active in, IEA; ISO | located in, IEA
- Cda: is active in, IDA PMID:5651639; ISO; IBA | located in, IEA; ISO
- Cdc37: located in, IDA PMID:17189825; IEA; ISO
- Cdc42: located in, IDA PMID:21828338
- Cdk14: is active in, IBA | located in, IDA (part of brain) PMID:9202329; IEA; ISO
- Cdk5: located in, IDA PMID:12496365; IDA (part of brain) PMID:9202329; TAS
- Cdk5rap1: is active in, IBA; IEA; ISO | located in, ISO
- Cdkn1a: located in, IDA PMID:15964824; IEA
- Cdkn1b: located in, IDA PMID:15964824; TAS; IEA; ISO
- Cdo1: located in, IDA PMID:11602353
- Cert1: located in, IDA PMID:19139267; IEA
- Ces1d: located in, IDA PMID:15220344; IDA PMID:16804080; IEA
- Ces1f: located in, IDA PMID:16804080; IEA
- Cftr: is active in, IBA | located in, IDA (part of type B pancreatic cell) PMID:24885604; IEA; ISO
- Cgas (cyclic GMP-AMP synthase): is active in, IBA; ISO | located in, IDA PMID:23258413; IDA PMID:30827685; IDA PMID:31544964; IEA; 1 more
- Chka (choline kinase alpha): is active in, ISS; IEA; ISO | located in, IEA
- Chm: is active in, IBA; ISO PMID:8513495 | located in, ISS; IEA; ISO
- Chmp2a: located in, IDA PMID:15173323
- Chmp4b: located in, IDA (part of brain; part of cerebral cortex neuron) PMID:17683935; IEA
- Cideb: located in, IEA; ISO PMID:12429024
- Cidec: located in, TAS; ISS; ISO; ISO PMID:12429024
- Cited1: located in, IDA PMID:11581164; IEA; ISO
- Clns1a: is active in, IBA | located in, IEA; ISS; ISO
- Clu: located in, IDA PMID:22197644; ISS; IEA; ISO
- Cmpk1: is active in, ISO PMID:11912132
- Cmtm3: located in, ISO | part of, IEA
- Cnbd2: located in, IDA (part of spermatocyte) PMID:24339785; IDA (part of spermatid) PMID:24339785; IEA
- Cnbp: located in, IDA PMID:7896269
- Cndp1: is active in, IBA | located in, IDA PMID:24891507; ISO PMID:12473676; ISO PMID:24891507
- Cndp2: is active in, ISS; IBA; IEA; ISO | located in, IEA; ISO; ISO PMID:12473676
- Coasy: is active in, ISS; IEA; ISO | located in, IEA
- Colec10: located in, NAS PMID:12450124
- Comt: is active in, IMP PMID:17724020; IDA PMID:24591155 | located in, ISS; ISO
- Cox4i1: located in, IDA PMID:28376086
- Cplx3: located in, IDA PMID:15911881
- Cpne3: located in, ISS (part of neutrophil); IEA; ISO
- Cptp: is active in, IBA; ISO | located in, IEA; ISO
- Cryab: located in, IDA PMID:18191123; IEA; ISO
- Cryl1: is active in, IDA PMID:38160 | located in, ISS
- Cst5: located in, IDA (part of chondrocyte) PMID:13679380; IEA
- Cth: is active in, IDA PMID:16444005 | located in, TAS
- Ctnnb1: located in, IDA PMID:12055200; IDA (part of myoblast) PMID:15673614; IDA (part of dorsal thalamus) PMID:20371816; IDA PMID:22645310; 3 more
- Cycs: located in, IDA PMID:14657025; IDA (part of fibroblast) PMID:15271982; IDA (part of fibroblast) PMID:16469926; TAS; 2 more
- Cys1: located in, IDA (part of kidney collecting duct cell) PMID:24349431
- Cyth1: located in, IDA PMID:18042453; IDA PMID:29420262; IEA
- Daxx (Fas death domain-associated protein): located in, IDA PMID:10684855
- Dck: is active in, TAS PMID:12363036
- Dct (dopachrome tautomerase): located in, IDA PMID:2169885
- Dctpp1: is active in, IBA | located in, IDA PMID:19220460; TAS; IEA; ISO
- Dcxr: is active in, IDA PMID:38160
- Ddah1: is active in, ISO PMID:10691782; ISO PMID:14638548
- Ddx1: located in, IDA PMID:21703541; IEA; ISO
- Ddx21: located in, IDA PMID:21703541; IEA
- Dennd4c (DENN domain containing 4C): located in, IDA PMID:21454697; IEA; ISO
- Depdc5: located in, IDA PMID:23542697; IEA
- Dgka: located in, IDA PMID:12832407; IEA; ISO
- Dgki: located in, IEA; ISO PMID:21119615
- Dguok: located in, IDA (part of enucleate erythrocyte) PMID:7918681 | is active in, IDA PMID:10455141
- Dhfr (dihydrofolate reductase): is active in, IDA PMID:25980602; IDA PMID:26381869; IDA PMID:730776 | located in, TAS
- Dhps: is active in, IDA PMID:3126083
- Dhx36: located in, IDA PMID:21703541; IEA; ISO
- Dis3l2: is active in, IDA PMID:34904664; IDA PMID:36727488 | located in, TAS
- Dixdc1: is active in, IDA PMID:21189423; IBA | located in, ISS; IEA; ISO
- Dmpk: located in, IDA PMID:15684391; IEA
- Dmtn: located in, IDA PMID:18505823; ISS; IEA; ISO
- Dnaaf11: is active in, IDA (part of spermatocyte) PMID:27353389; IDA (part of spermatid) PMID:27353389; IMP (part of node) PMID:27353389
- Dnaja3: located in, IDA PMID:11116152; IDA PMID:19038220; IEA; ISO
- Dnajb5 (DnaJ heat shock protein family (Hsp40) member B5): is active in, IBA | located in, IDA (part of cardiac muscle cell; part of heart) PMID:18555775; IEA; ISO
- Dnajc3: located in, TAS PMID:18923430; IDA PMID:25329545
- Dnajc5: located in, ISS; IEA
- Dnm1l: located in, IMP PMID:23283981; IDA PMID:30059978; ISS; IEA; 1 more
- Dohh: is active in, ISO PMID:8601426
- Dph1: is active in, IDA PMID:3346227
- Dph2: is active in, IDA PMID:3346227
- Dph3: is active in, IDA PMID:3346227; IBA | located in, IEA; ISO
- Dph5 (diphthamide biosynthesis 5): is active in, IDA PMID:3346227
- Dpyd (dihydropyrimidine dehydrogenase): is active in, IDA PMID:12651209; IDA PMID:5472365; IBA | located in, IDA PMID:12651209; ISS; IEA; ISO
- Dpys: is active in, IDA PMID:5472365; ISO; IBA | located in, ISO; ISS PMID:8307005
- Drc1: is active in, IDA PMID:27914912
- Dvl1: is active in, IDA PMID:21189423; IBA | located in, TAS; IEA
- Dvl2: is active in, IBA | located in, IDA PMID:21189423; IDA PMID:23109420; IEA
- Dynll1: located in, IDA (part of T cell) PMID:15136728
- Dynlt2a1: located in, IDA (part of spermatocyte) PMID:19778998; IDA (part of spermatid) PMID:19778998
- Echdc1: is active in, IBA | located in, IDA PMID:22016388; IEA
- Ecscr: is active in, IBA | located in, IDA PMID:19416853; ISO PMID:19416853
- Eefsec (eukaryotic elongation factor, selenocysteine-tRNA-specific): is active in, IDA PMID:27802322 | located in, TAS
- Ehd2: located in, IDA PMID:24508342; IEA
- Eif2ak1: is active in, IEA; ISO | located in, TAS; ISO
- Eif2s1: is active in, ISO | located in, TAS; IEA; ISO
- Eif4enif1: located in, IDA (part of oocyte; part of germ cell of ovary) PMID:16343815; IEA; ISO
- Eml1: located in, IDA PMID:24859200
- Eno1: is active in, IDA PMID:23512986; ISO | located in, ISO
- Eno3: is active in, IDA PMID:21347706 | located in, IEA; ISO
- Ep300: is active in, IEA; ISO | located in, ISO
- Epm2a: is active in, IMP PMID:22669944 | located in, IEA; ISO; ISO PMID:12915448
- Eprs1: is active in, ISS; ISO | located in, IEA; ISO
- Fabp1 (fatty acid binding protein 1, liver): is active in, IDA PMID:12670956; IMP PMID:12670956; IDA PMID:14516204; IDA PMID:23658011; 2 more | located in, IEA; ISO
- Fabp3: is active in, IBA | located in, TAS (part of cardiac muscle cell) PMID:10224224
- Fabp7 (fatty acid binding protein 7, brain): is active in, IBA | located in, TAS (part of brain) PMID:15835924; TAS; ISO
- Fam110a: located in, IDA PMID:34080749; IEA; ISO
- Fasn: is active in, ISO PMID:16054098 | located in, IPI PMID:29328619; ISO
- Fbxl21 (F-box and leucine-rich repeat protein 21): is active in, IBA | located in, IDA PMID:23452855; IDA PMID:23452856; TAS; IEA
- Fbxl3: is active in, IBA | located in, IDA PMID:23452855; IDA PMID:23452856
- Fbxo2 (F-box protein 2): located in, IDA PMID:12140560; TAS PMID:15723043
- Fbxw11: located in, IDA PMID:18782782; TAS
- Fbxw8: is active in, IDA PMID:23142081; IEA; ISO | located in, IEA; ISO
- Fchsd1: is active in, IPI with Nfe2l2, Snx9 PMID:34168078
- Fcor: located in, IDA PMID:22510882; IEA
- Fcsk: is active in, ISO PMID:30503518
- Fdps (farnesyl diphosphate synthetase): is active in, IDA PMID:3189812; IBA | located in, ISO
- Fgf13: located in, IDA PMID:10644718; IEA; ISO
- Fgf14: located in, IDA PMID:10644718
- Fkbp6 (FK506 binding protein 6): located in, IDA PMID:22902560; IEA; ISO
- Flad1: is active in, IDA PMID:13584389; ISO | located in, IEA; ISO
- Fmnl1 (formin-like 1): is active in, IBA | located in, IDA PMID:10958683; IDA PMID:21148482; TAS; ISO
- Fn3k: is active in, IMP PMID:16819943 | located in, IEA; ISO PMID:11016445
- Fn3krp: is active in, ISO PMID:15137908 | located in, IEA
- Fndc3a: located in, IDA (part of spermatid; part of testis) PMID:16904100
- Foxo3: located in, IDA PMID:18054315; IEA; ISO
- Fpgs: is active in, IDA PMID:7592937; IBA | located in, IEA; ISO
- Fth1 (ferritin heavy polypeptide 1): is active in, IDA PMID:29074498 | located in, ISO
- Fuom (fucose mutarotase): is active in, IDA PMID:17602138 | located in, IEA
- Fxr1: located in, IDA PMID:30770808; IEA; ISO
- G6pdx: is active in, IDA PMID:12466018; IDA PMID:23029187; IBA | located in, IEA; ISO
- Gapdh: is active in, IDA PMID:21347706; IDA PMID:23512986; IDA PMID:24137001; IBA | located in, IDA (part of metanephros) PMID:21413931; IDA (part of heart) PMID:23530063; IDA PMID:24137001; TAS; 4 more
- Gapvd1: is active in, IBA | located in, IDA PMID:17189207; IEA; ISO
- Gart: is active in, IDA PMID:8299947; IBA; IEA; ISO PMID:2183217
- Gba2: located in, IDA PMID:23250757
- Gbe1: is active in, IDA PMID:21856731 | located in, IEA
- Gbp3: located in, IDA PMID:9659399; ISO
- Gca: located in, TAS PMID:12529388; IEA; ISO
- Gch1: is active in, IDA PMID:24777984 | located in, IEA; ISO
- Gck: is active in, IBA | located in, IDA (part of type B pancreatic cell) PMID:24187134; IDA (part of hepatocyte) PMID:24187134; TAS; IEA; 1 more
- Gclc: located in, IDA PMID:12384496
- Gda: is active in, IDA PMID:10075721; IDA PMID:8064675; IBA
- Get4 (golgi to ER traffic protein 4): is active in, IBA | located in, NAS PMID:25535373; ISS; IEA; ISO
- Gfus (GDP-L-fucose synthase): is active in, IDA PMID:29033318 | located in, IEA; ISO
- Ggps1: is active in, IDA PMID:10101267 | located in, IEA; ISO
- Gipc1: located in, IDA PMID:9770488
- Gja1: located in, IDA (part of macrophage) PMID:15331634
- Gk: is active in, IDA PMID:27713003 | located in, IDA PMID:15845384; IEA; ISO
- Glul: is active in, IDA PMID:12923239; ISO | located in, ISS; IEA; ISO
- Glyctk: is active in, ISO PMID:6252205 | located in, ISO
- Gm10768: located in, IDA PMID:29363576
- Gmds: is active in, IDA PMID:29033318
- Gmppa: is active in, ISO PMID:33755596; ISO PMID:33986552
- Gmppb: is active in, IDA PMID:38419795
- Gmps: is active in, IBA | located in, ISO; ISS; IEA
- Gne: is active in, IDA PMID:10745088; ISS; ISO | located in, IEA; ISO
- Got1: is active in, IDA PMID:4193185; IBA | located in, IDA PMID:4193185
- Gpd1: is active in, IDA PMID:26049045; IBA
- Gphn: is active in, IDA PMID:18411266; IBA; ISO | located in, IDA PMID:25025157; IEA; ISO
- Gpi1: is active in, IDA PMID:26080680; IDA PMID:6986434; IBA
- Gpt: is active in, IDA PMID:4747555
- Gpx1: is active in, IBA | located in, IDA PMID:10754271; IDA PMID:9126277; IEA; ISO
- Gpx2: located in, TAS PMID:9315306; IEA; ISO
- Gpx4: is active in, ISO | located in, IDA PMID:12566075; IDA (part of forebrain) PMID:19890015; IEA; ISO
- Grb10: located in, TAS PMID:9815134; TAS
- Grb7 (growth factor receptor bound protein 7): located in, TAS PMID:9815134; ISS; IEA; ISO
- Gsdmd (gasdermin D): located in, IDA PMID:27383986; IEA
- Gsk3a: is active in, IBA; IEA; ISO
- Gsk3b: is active in, IBA; IEA; ISO | located in, IDA PMID:12502791; TAS; ISO
- Gsta1: is active in, IBA | located in, IDA PMID:15100242; ISO
- Gsta2: is active in, IBA | located in, IDA PMID:15100242; ISO
- Gsta3: is active in, IBA | located in, IDA PMID:15100242; ISO
- Gstm1: located in, IDA PMID:15100242; ISO
- Gstm2: located in, IDA PMID:15100242; ISO
- Gstm4: located in, TAS PMID:12069689; ISO
- Gstm5: located in, IDA PMID:15100242; IEA; ISO
- Gstp1: is active in, IBA | located in, IDA PMID:15100242; IEA; ISO
- Gstp2: is active in, IBA | located in, IDA PMID:15100242; IEA; ISO
- Gstt1: located in, IDA PMID:15100242; ISO
- Gstt2 (glutathione S-transferase, theta 2): located in, IDA PMID:8761485; IEA; ISO
- Gucy1a2: located in, IDA PMID:27793718; IEA; ISO
- Guk1 (guanylate kinase 1): located in, IDA PMID:29515371; IEA
- Gys1: is active in, IDA PMID:17952067; IDA PMID:9045612
- Gys2 (glycogen synthase 2): is active in, IDA PMID:23990365 | located in, ISS; ISO
- Haao: is active in, IDA PMID:1611505; ISO PMID:7514594 | located in, IEA; ISO
- Hars1: is active in, IBA; IEA; ISO | located in, ISO
- Hccs: is active in, IDA PMID:16858406
- Hdac3: located in, ISS; IEA; ISO; ISO PMID:27798112
- Hdac4: located in, IDA PMID:17761942; IEA; ISO
- Hdac5: located in, IDA PMID:18198354; IDA PMID:18332106; ISO
- Hdac6 (histone deacetylase 6): is active in, IBA | located in, IDA PMID:19893491; TAS; IEA; ISO
- Hdgfl3: located in, IDA PMID:19237540
- Hebp1: located in, IDA PMID:9813049
- Herc6 (hect domain and RLD 6): is active in, ISS | located in, IEA; ISO
- Hk1: is active in, IDA PMID:12420306; IBA | located in, IDA PMID:12420306; IDA (part of cellular response to peptidoglycan) PMID:27374331; IEA
- Hmbs: is active in, IDA PMID:8563760 | located in, IEA
- Hmgcs1: is active in, IDA PMID:37579692 | located in, IEA; ISO
- Hmox1: is active in, IDA PMID:15081633; IGI with Slc48a1 PMID:31571584
- Hnmt: is active in, IDA PMID:38446314; IEA; ISO | located in, ISO
- Homer3: located in, IDA PMID:18480293; ISO
- Hpgd: is active in, ISO PMID:15044627 | located in, IEA; ISO

GO term: cytosol
The part of the cytoplasm that does not contain organelles but which does contain other particulate matter, such as protein complexes.
Identifier: GO:0005829
Parent terms: is a cellular anatomical structure; part of cytoplasm
Child terms with annotated genes: phosphopyruvate hydratase complex (4); steroid hormone aporeceptor complex (1); chaperonin-containing T-complex (9); hemoglobin complex (9); 6-phosphofructokinase complex (3); ribonucleoside-diphosphate reductase complex (3); guanylate cyclase complex, soluble (3); IkappaB kinase complex (6); cytosolic ribosome (119); cytosolic proteasome complex (7); TSC1-TSC2 complex (3); cytosolic aryl hydrocarbon receptor complex (1); apoptosome (4); 6-phosphofructo-2-kinase/fructose-2,6-biphosphatase complex (3); canonical inflammasome complex (22); ER membrane insertion complex (12); Las1 complex (1); ripoptosome (6); presynaptic cytosol (51); postsynaptic cytosol (52); mCRD-mediated mRNA stability complex (6); non-canonical inflammasome complex (1); sulfurtransferase complex (7); GLI-SUFU complex (4)
